Organism: Homo sapiens
Source: DisGeNET, curated associations
Class: Disease or Syndrome

Associated genes (5):
- FGG (fibrinogen gamma chain): score 0.70; CTD, GENOMICS_ENGLAND; 0 papers
- FGB (fibrinogen beta chain): score 0.63; CTD, GENOMICS_ENGLAND; 0 papers
- FGA (fibrinogen alpha chain): score 0.62; CTD, GENOMICS_ENGLAND; 4 papers
- CFI (complement factor I): score 0.40; GENOMICS_ENGLAND; 1 papers
- ABCB11 (ATP binding cassette subfamily B member 11): score 0.30; CTD; 1 papers

Disease: Fibrinogen Deficiency
UMLS: C4316812
